microRNA: gga-miR-7460-5p
Species: Gallus gallus
Database: miRDB v6.0
Method: targets predicted by MirTarget, scored from 50 to 100; a score above 80 is most likely real

Predicted targets, score 80 to 90 (55):
- AFF4 (AF4/FMR2 family member 4)
- AP3B1 (adaptor related protein complex 3 beta 1 subunit)
- APCDD1 (APC down-regulated 1)
- ARL15 (ADP ribosylation factor like GTPase 15)
- ARVCF (armadillo repeat gene deleted in velocardiofacial syndrome)
- ATRX (ATRX, chromatin remodeler)
- BCL11A (BCL11 transcription factor A)
- BICD2 (BICD cargo adaptor 2)
- BRPF3 (bromodomain and PHD finger containing 3)
- CD226 (CD226 molecule)
- CDH9 (cadherin 9)
- CEP170B (centrosomal protein 170B)
- CHCHD2 (coiled-coil-helix-coiled-coil-helix domain containing 2)
- CLVS2 (clavesin 2)
- CSMD1 (CUB and Sushi multiple domains 1)
- CYBRD1 (cytochrome b reductase 1)
- CYP2J19 (cytochrome P450, family 2, subfamily J, polypeptide 19)
- EZR (ezrin)
- FCHO2 (FCH domain only 2)
- FRZB (frizzled related protein)
- GALK2 (galactokinase 2)
- GNPDA2 (glucosamine-6-phosphate deaminase 2)
- IGSF5 (immunoglobulin superfamily member 5)
- KCNK10 (potassium two pore domain channel subfamily K member 10)
- KIF5B (kinesin family member 5B)
- KLHL14 (kelch like family member 14)
- L3MBTL3 (L3MBTL histone methyl-lysine binding protein 3)
- LOC418421 (suppressor of tumorigenicity 14 protein homolog)
- MED31 (mediator complex subunit 31)
- MGAT4A (alpha-1,3-mannosyl-glycoprotein 4-beta-N-acetylglucosaminyltransferase A)
- MKL2 (MKL1/myocardin like 2)
- MOSPD2 (motile sperm domain containing 2)
- NFE2L1 (nuclear factor, erythroid 2 like 1)
- NR2C2 (nuclear receptor subfamily 2 group C member 2)
- NRBF2 (nuclear receptor binding factor 2)
- NTNG1 (netrin G1)
- OSBPL8 (oxysterol binding protein like 8)
- POU3F3 (POU class 3 homeobox 3)
- PPP2CB (protein phosphatase 2 catalytic subunit beta)
- PPP2R2A (protein phosphatase 2 regulatory subunit Balpha)
- PPP2R5C (protein phosphatase 2 regulatory subunit B'gamma)
- PRKAR2A (protein kinase cAMP-dependent type II regulatory subunit alpha)
- PRKCI (protein kinase C iota)
- RAB21 (RAB21, member RAS oncogene family)
- RALA (RAS like proto-oncogene A)
- RASGRP3 (RAS guanyl releasing protein 3)
- SKI (SKI proto-oncogene)
- SLAIN1 (SLAIN motif family member 1)
- SLC4A7 (solute carrier family 4 member 7)
- SLK (STE20 like kinase)
- TMEM131 (transmembrane protein 131)
- TOX2 (TOX high mobility group box family member 2)
- TRAPPC9 (trafficking protein particle complex 9)
- TSNARE1 (t-SNARE domain containing 1)
- UBP1 (upstream binding protein 1 (LBP-1a))

Predicted targets, score 90 to 100 (21):
- TM9SF3 (transmembrane 9 superfamily member 3)
- BIRC6 (baculoviral IAP repeat containing 6)
- BNC2 (basonuclin 2)
- MTDH (metadherin)
- BET1 (Bet1 golgi vesicular membrane trafficking protein)
- PLA2G4EL6 (phospholipase A2 group IVE)
- MRPL53 (mitochondrial ribosomal protein L53)
- PFN2 (profilin 2)
- GOLPH3 (golgi phosphoprotein 3)
- CDKL5 (cyclin dependent kinase like 5)
- CDK6 (cyclin dependent kinase 6)
- HAPSTR1 (HUWE1 associated protein modifying stress responses)
- ARHGAP29 (Rho GTPase activating protein 29)
- LIN28B (lin-28 homolog B)
- FNDC3B (fibronectin type III domain containing 3B)
- PCYT2 (phosphate cytidylyltransferase 2, ethanolamine)
- KCNK2 (potassium two pore domain channel subfamily K member 2)
- SOCS6 (suppressor of cytokine signaling 6)
- JADE2 (jade family PHD finger 2)
- FLRT3 (fibronectin leucine rich transmembrane protein 3)
- ZBTB34 (zinc finger and BTB domain containing 34)

Transcript models since retired from RefSeq, score 80 or more (46):
XM_001231540, XM_004938296, XM_004940500, XM_004940501, XM_004940502, XM_004940505, XM_004940506, XM_004940510, XM_004941933, XM_004944560, XM_004945071, XM_015273238, XM_015273242, XM_015277566, XM_015277567, XM_015277714, XM_015278687, XM_015278728, XM_015278775, XM_015278844, XM_015278895, XM_015280203, XM_015281790, XM_015282211, XM_015283761,
XM_015283762, XM_015283763, XM_015283765, XM_015284937, XM_015284938, XM_015284939, XM_015284940, XM_015284941, XM_015284942, XM_015287743, XM_015288717, XM_015291661, XM_015294274, XM_015294275, XM_015295733, XM_015297700, XM_015297705, XM_015297731, XM_015297738, XM_015298628, XM_413799
